Gene list: Norovirus Hu/GII.6/HS245/2010/USA capsid protein VP1 (gene: VP1)
Species: Homo sapiens
Database: Enrichr library Virus-Host PPI P-HIPSTer 2020
Set type: human proteins that interact, or are predicted to interact, with a virus or viral protein
Resource: http://phipster.org/

Genes (20):
FN1, NPM1, SFN, BAG3, YWHAE, ELAVL1, SRC, YWHAG, SUMO2, YWHAZ, YWHAQ, EP300, YWHAB, AP2A1, STAT1, GRB2, APP, CSNK2A1, ITGA4, YWHAH
